Organism: Danio rerio
Source: Gene Ontology annotations
Aspect: biological process
Evidence codes: IBA biological aspect of ancestor; IMP mutant phenotype

Genes annotated directly (2):
- icam3 (intercellular adhesion molecule 3): acts upstream of or within, IMP PMID:29777134
- septin15 (septin 15): acts upstream of or within, IMP PMID:28341635

Genes annotated directly: involved in, IBA (7):
myh7, myh7l, tcap, tnni1d, tnni2a.4, tnni2b.1, tpma

Further genes annotated to more specific terms (1):
kcne4

GO term: cardiac muscle contraction
Muscle contraction of cardiac muscle tissue.
Identifier: GO:0060048
Synonyms: heart muscle contraction
Parent terms: is a striated muscle contraction; part of heart contraction
Child terms with annotated genes: cardiac muscle cell contraction (1)
